microRNA set: CLIC6
Species: Homo sapiens
Database: miEAA, miRTarBase mature

microRNAs (20):
- hsa-miR-1288-5p
- hsa-miR-3157-5p
- hsa-miR-3689a-5p
- hsa-miR-3689b-5p
- hsa-miR-3689e
- hsa-miR-3689f
- hsa-miR-383-5p
- hsa-miR-3925-5p
- hsa-miR-3976
- hsa-miR-4691-3p
- hsa-miR-5702
- hsa-miR-574-5p
- hsa-miR-627-5p
- hsa-miR-6758-5p
- hsa-miR-6818-5p
- hsa-miR-6856-5p
- hsa-miR-6867-5p
- hsa-miR-8055
- hsa-miR-8081
- hsa-miR-937-5p
